GNL3L (Homo sapiens): relations recorded in curated interaction databases

GNL3L interacts with ADRB2 (BioGRID) [PMID 24561123]; ALAS1 (IntAct/BioGRID) [PMID 25416956]; APEX1 (BioGRID) [PMID 34079125]; APLNR (IntAct/BioGRID) [PMID 28514442, 33961781]; ATP2A1 (BioGRID) [PMID 33961781]; BBS7 (IntAct/BioGRID) [PMID 28514442]; BIRC3 (BioGRID) [PMID 30948266]; BRCA1 (BioGRID) [PMID 25184681]; BRD1 (BioGRID) [PMID 31753913]; BRD7 (BioGRID) [PMID 30940648]; BRD8 (BioGRID) [PMID 31753913]; BSG (BioGRID) [PMID 26186194]; CASP8 (IntAct) [PMID 34591642]; CCNF (BioGRID) [PMID 36114006]; CD70 (IntAct/BioGRID) [PMID 28514442, 33961781]; CHD4 (BioGRID) [PMID 28977666]; CLEC16A (BioGRID) [PMID 36538041]; CMKLR1 (BioGRID) [PMID 33961781]; CTBP1 (BioGRID) [PMID 34133714]; CUL3 (BioGRID) [PMID 35563538]; DCDC2 (IntAct) [PMID 32296183]; DDRGK1 (BioGRID) [PMID 32807901]; DGCR2 (BioGRID) [PMID 33961781]; DOT1L (BioGRID) [PMID 35850772]; DYNLL1 (IntAct/BioGRID) [PMID 32296183].
GNL3L interacts with EIF6 (BioGRID) [PMID 34079125]; ELAVL1 (BioGRID) [PMID 19322201]; ERP44 (IntAct/BioGRID) [PMID 28514442, 33961781]; ESR1 (IntAct/BioGRID) [PMID 31527615]; ESR2 (BioGRID) [PMID 29509190]; EXOSC5 (IntAct/BioGRID) [PMID 26496610]; FAM174A (IntAct/BioGRID) [PMID 28514442]; FTSJ1 (IntAct/BioGRID) [PMID 26496610, 33961781]; FTSJ3 (BioGRID) [PMID 26344197]; GOLGA2 (IntAct/BioGRID) [PMID 32296183]; GPR182 (BioGRID) [PMID 33961781]; GTPBP4 (BioGRID) [PMID 26344197]; H2BC10 (IntAct/BioGRID) [PMID 25281560, 34079125]; H2BC18 (IntAct/BioGRID) [PMID 30021884]; H2BC4 (IntAct/BioGRID) [PMID 25281560, 34079125]; H2BC6 (IntAct/BioGRID) [PMID 25281560, 34079125]; H2BC7 (IntAct/BioGRID) [PMID 25281560, 34079125]; H2BC8 (IntAct/BioGRID) [PMID 25281560, 34079125]; H3C1 (BioGRID) [PMID 36089195]; H3C10 (BioGRID) [PMID 36089195]; H3C11 (BioGRID) [PMID 36089195]; H3C12 (BioGRID) [PMID 36089195]; H3C2 (BioGRID) [PMID 36089195]; H3C3 (BioGRID) [PMID 36089195]; H3C4 (BioGRID) [PMID 36089195].
GNL3L interacts with H3C6 (BioGRID) [PMID 36089195]; H3C7 (BioGRID) [PMID 36089195]; H3C8 (BioGRID) [PMID 36089195]; HDLBP (BioGRID) [PMID 36244648]; HMBOX1 (IntAct/BioGRID) [PMID 32296183]; HNRNPCL2 (BioGRID) [PMID 33961781]; HNRNPL (BioGRID) [PMID 28611215]; HNRNPU (IntAct/BioGRID) [PMID 26496610]; HSF2BP (IntAct/BioGRID) [PMID 32296183]; KANK2 (IntAct) [PMID 32296183]; KIF14 (BioGRID) [PMID 31586073]; KPNA1 (BioGRID) [PMID 34133714]; KRAS (BioGRID) [PMID 30639242]; LAMP2 (IntAct/BioGRID) [PMID 28514442, 33961781]; LARP7 (BioGRID) [PMID 29845934]; LDOC1 (IntAct/BioGRID/HPRD) [PMID 16189514, 31515488, 32296183]; LMBR1L (BioGRID) [PMID 31073040]; LRRK2 (IntAct) [PMID 31046837]; LZTS2 (IntAct/BioGRID) [PMID 25416956]; MAGEA9 (BioGRID) [PMID 33961781]; MAGEA9B (BioGRID) [PMID 33961781]; MDM2 (IntAct/BioGRID) [PMID 21132010]; MEN1 (BioGRID) [PMID 35850772]; MGARP (BioGRID) [PMID 33961781]; MKI67 (IntAct/BioGRID) [PMID 26949251].
GNL3L interacts with MTUS2 (IntAct/BioGRID) [PMID 32296183]; MYC (BioGRID) [PMID 29467282, 30415952, 36424410]; MYCN (BioGRID) [PMID 35013218]; NAA40 (BioGRID) [PMID 33916271]; NIFK (BioGRID) [PMID 34079125]; NMD3 (BioGRID) [PMID 26344197]; NOP56 (BioGRID) [PMID 34079125]; NOP58 (BioGRID) [PMID 26344197]; NT5E (BioGRID) [PMID 26186194]; NUDT14 (BioGRID) [PMID 33961781]; OAS3 (IntAct/BioGRID) [PMID 30833792]; OLA1 (BioGRID) [PMID 26344197]; OLFM4 (IntAct/BioGRID) [PMID 26186194, 28514442, 33961781]; OTULIN (BioGRID) [PMID 31504727]; PES1 (BioGRID) [PMID 26344197]; PLEKHA4 (BioGRID) [PMID 31091453]; POLR1G (BioGRID) [PMID 34079125]; PRKAR1B (IntAct/BioGRID) [PMID 32296183]; PROZ (IntAct/BioGRID) [PMID 28514442, 33961781]; PRSS50 (BioGRID) [PMID 26186194]; PTBP3 (IntAct) [PMID 22575643]; PTH2R (BioGRID) [PMID 33961781]; PYHIN1 (BioGRID) [PMID 28077445]; RAMP2 (BioGRID) [PMID 33961781]; RHOB (BioGRID) [PMID 34079125].
GNL3L interacts with ROPN1 (IntAct/BioGRID) [PMID 25416956, 31515488, 32296183]; RPL10 (IntAct/BioGRID) [PMID 26496610]; RPL27A (BioGRID) [PMID 33961781]; RPL31 (BioGRID) [PMID 34079125]; RPS24 (BioGRID) [PMID 34079125]; RPS6 (BioGRID) [PMID 34079125]; S100A6 (BioGRID) [PMID 33961781]; S100P (BioGRID) [PMID 33961781]; SERBP1 (BioGRID) [PMID 34079125]; SLC2A4 (BioGRID) [PMID 16396496]; SMC3 (IntAct/BioGRID) [PMID 26496610]; SMCHD1 (IntAct) [PMID 30021884]; SPRTN (BioGRID) [PMID 33567341]; SRP72 (BioGRID) [PMID 26344197]; SV2A (BioGRID) [PMID 33961781]; TBX5 (BioGRID) [PMID 35182466]; TERF1 (BioGRID) [PMID 19487455]; TERT (BioGRID) [PMID 19487455]; TFIP11 (BioGRID) [PMID 34133714]; TGOLN2 (BioGRID) [PMID 26186194]; TOR1AIP2 (IntAct/BioGRID) [PMID 28514442]; TP53 (IntAct/BioGRID) [PMID 21132010]; TRIM25 (BioGRID) [PMID 29117863]; TRIM54 (IntAct/BioGRID) [PMID 32296183]; TRIM66 (BioGRID) [PMID 31753913].
GNL3L interacts with TRIM67 (BioGRID) [PMID 36215168]; UBE2O (BioGRID) [PMID 36273042]; UBL3 (BioGRID) [PMID 35411049]; ZBTB2 (BioGRID) [PMID 33301849]; ZNF330 (BioGRID) [PMID 34079125]; ZNF467 (BioGRID) [PMID 33961781]; ZRANB1 (BioGRID) [PMID 35944360].